Organism: Gallus gallus
Source: Gene Ontology annotations
Aspect: biological process
Evidence codes: IEA electronic annotation

Genes annotated directly (1):
- FAP (fibroblast activation protein alpha): involved in, IEA

GO term: melanocyte apoptotic process
Any apoptotic process in a melanocyte, the main structural component of the epidermis.
Identifier: GO:1902362
Parent terms: is a apoptotic process
